GO term: negative regulation of protein localization to kinetochore
Species: Candida parapsilosis CDC317
Database: Gene Ontology annotations
Description: Any process that stops, prevents or reduces the frequency, rate or extent of protein localization to kinetochore.
Identifier: GO:1905341
Synonyms: down regulation of protein localisation to kinetochore; down regulation of protein localization to kinetochore; down-regulation of protein localisation to kinetochore; down-regulation of protein localization to kinetochore; downregulation of protein localisation to kinetochore; downregulation of protein localization to kinetochore
Parent terms: is a negative regulation of protein localization; is a regulation of protein localization to kinetochore
Regulates: negatively regulates protein localization to kinetochore
Aspect: biological process
Evidence codes: IEA electronic annotation

Genes annotated directly (1):
- CPAR2_704240 (uncharacterized protein): acts upstream of or within, IEA
